Set: wasf3
Organism: Homo sapiens
Source: Harmonizome dataset GeneRIF Biological Term Annotations
Set type: biological term
Association: gene-biological term associations from literature-supported statements describing functions of genes
Measurement: association by literature curation
WAS protein family, member 3. This gene encodes a member of the Wiskott-Aldrich syndrome protein family. The gene product is a protein that forms a multiprotein complex that links receptor kinases and actin. Binding to actin occurs through a C-terminal verprolin homology domain in all family members. The multiprotein complex serves to tranduce signals that involve changes in cell shape, motility or function. A pseudogene of this gene have been defined on chromosome 6. Alternative splicing results in multiple transcript variants [provided by RefSeq, May 2014] (NCBI Entrez Gene Database, 10810)

Genes (8):
STAT3, MIR200B, KISS1, JAK2, HIF1A, WASF3, MIR200A, ZEB1
